negative regulation of focal adhesion disassembly
Mus musculus, Gene Ontology annotations

Any process that stops, prevents, or reduces the frequency, rate or extent of a focal adhesion into its constituent components.

Identifier: GO:0120184
Parent terms: is a regulation of focal adhesion disassembly; is a negative regulation of cell-substrate junction organization
Regulates: negatively regulates focal adhesion disassembly
Aspect: biological process
Evidence codes: ISO sequence orthology; ISS sequence or structural similarity

Genes annotated directly (1):
- Cul5 (cullin 5): involved in, ISS; ISO
